immunodeficiency 81
Danio rerio, Alliance of Genome Resources disease annotations

A primary immunodeficiency disease that is characterized by highly variable phenotype that may include both immunodeficiency with recurrent infections, including bacterial and fungal infections, as well as autoimmune features, including autoimmune hemolytic anemia, pancytopenia, thrombocytopenia, and inflammatory bowel disease and that has material basis in homozygous or compound heterozygous mutation in the SLP76 gene on chromosome 5q33.

Identifier: DOID:0061052
Synonyms: IMD81
Parent terms: is a autosomal recessive disease; is a primary immunodeficiency disease
Evidence codes: IEA electronic annotation

Associated genes (2):
- lcp2a (lymphocyte cytosolic protein 2a): implicated via orthology, IEA based on LCP2 (Hsa)
- lcp2b (lymphocyte cytosolic protein 2b): implicated via orthology, IEA based on LCP2 (Hsa)
